Organism: Homo sapiens
Source: Harmonizome dataset Pathway Commons Protein-Protein Interactions
Set type: interacting protein
Association: protein-protein associations from low-throughput or high-throughput protein-protein interaction data
Measurement: association by data aggregation

Genes (7):
ELOC APP WFDC1 CUL5 ELOB FHIT UBC

Set: RAB40B
RAB40B, member RAS oncogene family. The protein encoded by this gene has similarity to a yeast protein which suggests a role of the gene product in regulating secretory vesicles. [provided by RefSeq, Jul 2008] (NCBI Entrez Gene Database, 10966)
Link: http://www.ncbi.nlm.nih.gov/gene/10966
